ethylmalonic encephalopathy
Mus musculus, Alliance of Genome Resources disease annotations

A mitochondrial metabolism disease that is characterized by neurodevelopmental delay and regression, prominent pyramidal and extrapyramidal signs, recurrent petechiae, orthostatic acrocyanosis, and chronic diarrhea; it has material basis in homozygous or compound heterozygous mutation in the ETHE1 gene, which encodes a mitochondrial matrix protein, on chromosome 19q13.

Identifier: DOID:0060640
Synonyms: EE; encephalopathy, petechiae, and ethylmalonic aciduria; Epema Syndrome; syndrome of encephalopathy, petechiae, and ethylmalonic aciduria
Parent terms: is a mitochondrial metabolism disease
Evidence codes: IEA electronic annotation; TAS traceable author statement

Associated genes (1):
- Ethe1 (ethylmalonic encephalopathy 1): implicated, TAS (Ethe1<tm1.1Zev>) PMID:19136963 | implicated via orthology, IEA based on CG30022 (Dme), ETHE1 (Hsa)
